# KEGG_MEDICUS_REFERENCE_ICAM1_INTERACTIONS

Organism: Homo sapiens
Source: MSigDB 2026.2.Hs, KEGG MEDICUS pathways

Pathway Definition from KEGG: (LFA1,MAC1,FG) == ICAM1 -> (ERM+ACTN+(ACTB,ACTG1)),Rho. ICAM1 interactions. Pathway ID: N01962. Pathway type: Reference. Pathway class: nt06546 IgSF CAM signaling.

Members (16):
ACTB, ACTG1, ACTN1, ACTN4, EZR, FGA, FGB, FGG, ICAM1, ITGAL, ITGAM, ITGB2, MSN, RAC1, RDX, RHOA

Exact source: N01962
